Organism: Caenorhabditis elegans
Source: WormEnrichr library Coexpression Predicted GO Biological Process 2018
Set type: genes predicted for the term from their co-expression with genes already linked to it

Genes (129):
- afd-1 (Afadin;FHA domain-containing protein;PDZ domain-containing protein)
- ags-3 (Activator of G protein signaling;TPR_REGION domain-containing protein;Tetratricopeptide repeat protein 28)
- alg-2 (Protein argonaute-1)
- arf-1 (ADP-ribosylation factor 1-like 2)
- arr-1 (Beta-arrestin arr-1)
- asd-1 (RRM domain-containing protein)
- bra-1 (MYND-type domain-containing protein)
- C56E6.2 (Ras-related protein Rab-21)
- cam-1 (Tyrosine-protein kinase receptor cam-1)
- cbp-1 (Protein cbp-1)
- cdc-14 (Tyrosine-protein phosphatase cdc-14)
- cdc-25.2 (M-phase inducer phosphatase;M-phase inducer phosphatase cdc-25.2)
- cdl-1 (Histone RNA hairpin-binding protein)
- cdt-1 (CDT1 Geminin-binding domain-containing protein)
- cec-4 (Chromo domain-containing protein cec-4)
- ced-11 (Protein ced-11)
- ceh-20 (Homeobox protein ceh-20)
- ceh-27 (Homeobox domain-containing protein)
- ceh-32 (Homeobox protein ceh-32)
- ceh-34 (Homeobox protein ceh-34)
- ceh-36 (Homeobox protein ceh-36)
- ceh-38 (Homeobox protein ceh-38;One cut domain family member)
- ceh-6 (Homeobox protein ceh-6)
- cfz-2 (Frizzled-2)
- chd-3 (Chromodomain-helicase-DNA-binding protein 3 homolog)
- cht-1 (putative endochitinase)
- cnd-1 (Neurogenic differentiation factor 1)
- cnt-2 (Arf-GAP with ANK repeat and PH domain-containing protein cnt-2)
- coh-1 (Rad21/Rec8-like protein C-terminal eukaryotic domain-containing protein;Rad21_Rec8 domain-containing protein)
- cst-1 (Serine/threonine-protein kinase cst-1 37kDa subunit)
- cwn-2 (Protein Wnt-2)
- cyd-1 (G1/S-specific cyclin-D)
- daf-19 (RFX-like transcription factor daf-19)
- dct-1 (NIP3 homolog)
- dgn-1 (Dystroglycan 1)
- dhhc-1 (Palmitoyltransferase)
- dlg-1 (Disks large homolog 1)
- dpff-1 (Zinc finger protein dpff-1)
- dpy-22 (Mediator of RNA polymerase II transcription subunit 12)
- dpy-27 (Chromosome condensation protein dpy-27)
- ebax-1 (SWIM-type domain-containing protein)
- efn-4 (Ephrin-4)
- egl-18 (Putative transcription factor egl-18)
- egl-46 (Transcription factor egl-46)
- elt-1 (GATA-type domain-containing protein;Transcription factor elt-1)
- epc-1 (Enhancer of polycomb-like protein)
- epg-7 (Autophagy-related protein 11 C-terminal domain-containing protein)
- ergi-1 (Endoplasmic reticulum-Golgi intermediate compartment protein 1)
- exc-4 (Chloride intracellular channel exc-4)
- eya-1 (Protein phosphatase eya-1)
- F14B4.1 (EGF-like domain-containing protein)
- F33H2.3 (Acidic leucine-rich nuclear phosphoprotein 32-related protein 1)
- F47G4.4 (WD_REPEATS_REGION domain-containing protein)
- flwr-1 (Calcium channel flower)
- fox-1 (Sex determination protein fox-1)
- gei-4 (BZIP domain-containing protein)
- gldi-4 (ZZ-type domain-containing protein)
- goa-1 (Guanine nucleotide-binding protein G(o) subunit alpha)
- grdn-1 (Girdin homolog)
- ham-1 (Stork-head box protein ham-1)
- hbl-1 (C2H2-type domain-containing protein;Hunchback-like protein)
- hcp-6 (Condensin-2 complex subunit hcp-6)
- hel-1 (Spliceosome RNA helicase DDX39B homolog)
- his-72 (Histone H3.3 type 2)
- hlh-14 (Helix-loop-helix protein 14)
- hlh-2 (Helix-loop-helix protein hlh-2)
- hmg-1.1 (HMG box domain-containing protein)
- hmg-1.2 (High mobility group protein 1.2)
- hmr-1 (Cadherin-related hmr-1)
- hrpa-1 (Heterogeneous nuclear ribonucleoprotein A1)
- K11G12.6 (Lipase maturation factor)
- kal-1 (WAP-type 'four-disulfide core)
- ldb-1 (LIM domain-binding protein 1;LIM interaction domain-containing protein)
- let-19 (Mediator of RNA polymerase II transcription subunit 13)
- let-418 (Protein let-418)
- let-526 (ARID domain-containing protein)
- lgl-1 (Lethal giant larvae homologue 2 domain-containing protein)
- lin-40 (DIOX_N domain-containing protein;ELM2 domain-containing protein)
- lin-66 (GATA-type domain-containing protein)
- lnp-1 (Endoplasmic reticulum junction formation protein lunapark;Endoplasmic reticulum junction formation protein lunapark-1)
- lsy-2 (Zinc finger protein lsy-2)
- mab-20 (Semaphorin-2A)
- mbk-2 (Dual specificity tyrosine-phosphorylation-regulated kinase mbk-2)
- mec-8 (RRM domain-containing protein)
- mig-10 (Abnormal cell migration protein 10)
- mig-13 (Abnormal cell migration protein 13)
- mig-2 (Ras-related C3 botulinum toxin substrate 1;Signal recognition particle protein)
- mls-2 (Homeobox protein mls-2)
- mps-2 (MiRP K channel accessory Subunit)
- nono-1 (NOPS domain-containing protein;RRM domain-containing protein)
- nrde-3 (Nuclear RNAi defective-3 protein)
- nsy-1 (Mitogen-activated protein kinase kinase kinase nsy-1;mitogen-activated protein kinase kinase kinase)
- ntl-2.1 (NOT2/NOT3/NOT5 C-terminal domain-containing protein)
- pbrm-1 (Bromo domain-containing protein;HMG box domain-containing protein)
- pha-4 (Defective pharyngeal development protein 4)
- pkn-1 (protein kinase C)
- plr-1 (putative E3 ubiquitin-protein ligase plr-1)
- pop-1 (Protein pop-1)
- pptr-1 (Serine/threonine-protein phosphatase 2A regulatory subunit pptr-1)
- rabr-1 (RAB family)
- sax-3 (Protein sax-3)
- sdn-1 (Syndecan;putative syndecan)
- sel-12 (Presenilin sel-12)
- sex-1 (Steroid hormone receptor family member cnr14)
- sms-2 (Phosphatidylcholine:ceramide cholinephosphotransferase 2)
- sor-1 (Sop-2-related protein 1)
- sorf-1 (Suppressor of organelle fusion 1)
- spat-3 (E3 ubiquitin-protein ligase RING2 homolog spat-3)
- spr-3 (Suppressor of presenilin protein 3)
- sup-26 (RRM domain-containing protein)
- swan-1 (WD_REPEATS_REGION domain-containing protein)
- swsn-1 (SANT domain-containing protein;SWI/SNF complex subunit SMARCC2;SWIRM-assoc_1 domain-containing protein)
- syd-2 (Liprin-alpha)
- syg-2 (Nephrin;Synaptogenesis protein syg-2)
- sys-1 (Beta-catenin homolog sys-1)
- tam-1 (RING-type domain-containing protein)
- tbx-2 (T-box protein 2)
- top-1 (DNA topoisomerase 1)
- tsp-21 (Tetraspanin-21)
- twf-2 (Twinfilin)
- ubc-3 (UBC core domain-containing protein;UBIQUITIN_CONJUGAT_2 domain-containing protein)
- unc-130 (Forkhead box protein unc-130)
- unc-37 (Transcription factor unc-37)
- unc-62 (Homeobox protein unc-62)
- unc-84 (Nuclear migration and anchoring protein unc-84)
- vab-23 (C4H2-type domain-containing protein)
- vab-3 (Paired box protein 6 homolog)
- zag-1 (Zinc finger E-box-binding homeobox protein zag-1)
- ztf-11 (Zinc finger protein ztf-11)

Gene set: non-canonical Wnt signaling pathway (GO:0035567)
